Tracheoesophageal fistula (HP:0002575)
Homo sapiens, Enrichr library Human Phenotype Ontology

Set type: genes associated with a phenotype
Resource: http://www.human-phenotype-ontology.org/

Genes (66):
NCF2, FANCG, ITGA8, SOX2, POLR1C, BRIP1, ELN, TERC, FANCI, CYBB, LAMA3, RFC2, FANCD2, ERCC4, CHD7, PROKR2, PALB2, NOTCH3, GTF2IRD1, RAD51C, WNT7A, SLX4, WRAP53, FGF20, FOXF1,
BRCA2, MYCN, ZIC3, CLIP2, SEMA3E, OTX2, CTC1, TCOF1, MMP1, PDGFRB, RET, HESX1, NCF1, FANCC, FANCF, FGFR1, GLI3, RTEL1, POLR1D, FERMT1, FANCM, TBL2, HOXD13, NHP2, CYBA,
NCF4, SOX3, BAZ1B, FANCE, LIMK1, FBN2, FANCL, USB1, NOP10, FANCA, FANCB, DKC1, COL7A1, TINF2, GTF2I, TERT
